Set: outflow tract morphogenesis
Species: Danio rerio
Database: FishEnrichr library Phenotype GeneRIF Predicted zscore
Set type: genes predicted for the term from their co-expression with genes already linked to it

Genes (105):
yap1 aqp8a.1 lamb1a hspb7 lrrc39 cdkl1 krt8 itga5 hspa12b cmlc1 msna tie1 hmcn2 tgfb2 ephb4a myo1ea ccdc80 myh10 fbn3 flncb kank2 fgf3 gpib gata4 slit3
col18a1a mcamb kcnh6a epas1b sele kdm6ba ehd1b myo1cb rhoua gas6 alcama unc45b adgra2 wls sycp1 plod1a mmp15a mmp14b il6st amotl2a rock2a flt1 foxc1b msrb3 heg1
drc4 vclb daw1 foxc1a tmem88a trpv4 popdc2 fn1a myo18ab efnb2b nppa meis1b cdh2 mmp2 tnnt2a wnt5b creb3l2 kdrl mylk3 tbx20 net1 wwtr1 mmp14a igf2b nppb
mmp15b prdm5 col1a1b gata5 rbm24a dusp6 cdh5 lama5 cav1 crip2 slc2a10 zeb1b mvp angptl2b ednraa gata6 rnf207b vgll4b kdr foxj1a aldh1a2 tgfb3 jam3b smad1 ahr2
ppp2r3a ephb4b bmp10 gna12a dnaaf4
